Compounds and their targets, Probes & Drugs
Organism: Homo sapiens

PD192360: SCN9A (biochemical pActivity 6.05; cellular pActivity 6.05)
PD190061: SCN9A (biochemical pActivity 6.05; cellular pActivity 6.05); KCNH2 (cellular pActivity 5.71)
PD189196: SCN9A (biochemical pActivity 6.06)
PD189646: SCN9A (biochemical pActivity 6.06)
PD190498: SCN9A (biochemical pActivity 6.06; cellular pActivity 5.64)
PD189744: SCN9A (biochemical pActivity 6.06; cellular pActivity 6.06); KCNH2 (cellular pActivity 4.8)
PD189724: SCN9A (biochemical pActivity 6.06; cellular pActivity 6.06); SCN5A (biochemical pActivity 5.43; cellular pActivity 5.43); KCNH2 (cellular pActivity 5.14)
PD189548: SCN9A (biochemical pActivity 6.07)
PD191050: SCN9A (biochemical pActivity 6.07)
PD189606: SCN9A (biochemical pActivity 6.07; cellular pActivity 6.07)
PD190127: SCN9A (biochemical pActivity 6.07; cellular pActivity 6.07)
PD192253: SCN9A (biochemical pActivity 6.07; cellular pActivity 6.07)
PD192342: SCN9A (biochemical pActivity 6.07; cellular pActivity 6.07)
PD189723: SCN9A (biochemical pActivity 6.07; cellular pActivity 6.07); SCN5A (biochemical pActivity 4.92; cellular pActivity 4.92); KCNH2 (cellular pActivity 5.04)
PD189711: SCN9A (biochemical pActivity 6.07; cellular pActivity 6.07); SCN5A (biochemical pActivity 5.35; cellular pActivity 5.35); KCNH2 (cellular pActivity 4.85)
PD189205: SCN9A (biochemical pActivity 6.08)
PD189382: SCN9A (biochemical pActivity 6.08)
PD190540: SCN9A (biochemical pActivity 6.08)
PD190910: SCN9A (biochemical pActivity 6.08)
PD190911: SCN9A (biochemical pActivity 6.08)
PD190340: SCN9A (biochemical pActivity 6.08); SCN5A (biochemical pActivity 6.03)
PD191756: SCN9A (biochemical pActivity 6.08; cellular pActivity 6.08)
PD190194: SCN9A (biochemical pActivity 6.09)
PD190766: SCN9A (biochemical pActivity 6.09)
PD191047: SCN9A (biochemical pActivity 6.09)
PD191048: SCN9A (biochemical pActivity 6.09)
PD191049: SCN9A (biochemical pActivity 6.09)
PD191226: SCN9A (biochemical pActivity 6.09)
PD191400: SCN9A (biochemical pActivity 6.09)
PD192081: SCN9A (biochemical pActivity 6.09; cellular pActivity 6.09)
PD191693: SCN9A (biochemical pActivity 6.09; cellular pActivity 6.09); SCN5A (biochemical pActivity 4.64; cellular pActivity 5.48)
PD190447: SCN9A (biochemical pActivity 6.0; cellular pActivity 6.0)
PD190452: SCN9A (biochemical pActivity 6.0; cellular pActivity 6.0)
PD190082: SCN9A (biochemical pActivity 6.0; cellular pActivity 6.0); KCNH2 (cellular pActivity 5.2)
PD191853: SCN9A (biochemical pActivity 6.0; cellular pActivity 6.0); SCN10A (biochemical pActivity 6.39)
PD189193: SCN9A (biochemical pActivity 6.0; cellular pActivity 6.4); KCNH2 (cellular pActivity 5.01)
PD189959: SCN9A (biochemical pActivity 6.11)
PD190539: SCN9A (biochemical pActivity 6.11)
PD190655: SCN9A (biochemical pActivity 6.11)
PD190656: SCN9A (biochemical pActivity 6.11)
